Disease: hemangioma
Species: Danio rerio
Database: Alliance of Genome Resources disease annotations
Description: A cardiovascular organ benign neoplasm that has material basis in endothelial cells that line blood vessels and is characterized by increased number of normal or abnormal vessels filled with blood.
Identifier: DOID:255
Synonyms: angioma; chorangioma; chorangiomas; hemangiomas
Parent terms: is a cell type benign neoplasm; is a cardiovascular organ benign neoplasm; is a Vascular Tissue Neoplasms
Child terms with annotated genes: Cowden syndrome 1 (2); Sturge-Weber syndrome (5); arteriovenous malformation (31); capillary hemangioma (24); skin hemangioma (1); cavernous hemangioma (24); central nervous system hemangioma (24); hemangioblastoma (12)
Evidence codes: IEA electronic annotation

Associated genes (3):
- slc2a1a (solute carrier family 2 member 1a): marker via orthology, IEA based on SLC2A1 (Hsa)
- slc2a1b (solute carrier family 2 member 1b): marker via orthology, IEA based on SLC2A1 (Hsa)
- mmp2 (matrix metallopeptidase 2): marker via orthology, IEA based on MMP2 (Hsa)

Further genes annotated to more specific terms (74):
- ace (angiotensin I converting enzyme (peptidyl-dipeptidase A) 1)
- acvrl1 (activin A receptor like type 1)
- angpt2a (angiopoietin 2a)
- antxr1a (ANTXR cell adhesion molecule 1a)
- antxr1b (ANTXR cell adhesion molecule 1b)
- antxr1c (ANTXR cell adhesion molecule 1c)
- antxr1d (ANTXR cell adhesion molecule 1d)
- arrb1 (arrestin, beta 1)
- arrb2b (arrestin, beta 2b)
- ccm2 (CCM2 scaffold protein)
- ccn1 (cellular communication network factor 1)
- ccnd1 (cyclin D1)
- cdc42 (cell division cycle 42)
- cdc42bpaa (CDC42 binding protein kinase alpha (DMPK-like) a)
- cdc42bpab (CDC42 binding protein kinase alpha (DMPK-like) b)
- cdc42bpb (CDC42 binding protein kinase beta (DMPK-like))
- cdc42l (cell division cycle 42, like)
- col1a1a (collagen, type I, alpha 1a)
- col1a1b (collagen, type I, alpha 1b)
- cxcr4a (C-X-C motif chemokine receptor 4a)
- cxcr4b (C-X-C motif chemokine receptor 4b)
- desmb (desmin b)
- dll4 (delta like canonical Notch ligand 4)
- eif2ak4 (eukaryotic translation initiation factor 2 alpha kinase 4)
- eng (endoglin)
- epas1a (endothelial PAS domain protein 1a)
- epas1b (endothelial PAS domain protein 1b)
- fgf2 (fibroblast growth factor 2)
- flt1 (fms related receptor tyrosine kinase 1)
- flt4 (fms related receptor tyrosine kinase 4)
- fn1a (fibronectin 1a)
- fn1b (fibronectin 1b)
- glmna (glomulin, FKBP associated protein a)
- glmnb (glomulin, FKBP associated protein b)
- gnaq (G protein subunit alpha q)
- hey1 (hes related family bHLH transcription factor with YRPW motif 1)
- hif1aa (hypoxia inducible factor 1 subunit alpha a)
- hif1ab (hypoxia inducible factor 1 subunit alpha b)
- il6 (interleukin 6 (interferon, beta 2))
- kdr (kinase insert domain receptor (a type III receptor tyrosine kinase))
- kras (KRas proto-oncogene, GTPase)
- krit1 (KRIT1 ankyrin repeat containing)
- lemd3 (LEM domain containing 3)
- lmtk2 (lemur tail kinase 2)
- map2 (microtubule-associated protein 2)
- map3k3 (mitogen-activated protein kinase kinase kinase 3)
- mmp30 (matrix metallopeptidase 30)
- mmp9 (matrix metallopeptidase 9)
- naga (N-acetylgalactosaminidase, alpha)
- pdcd10a (programmed cell death 10a)
- pdcd10b (programmed cell death 10b)
- pik3ca (phosphatidylinositol-4,5-bisphosphate 3-kinase, catalytic subunit alpha)
- pitpnm3 (PITPNM family member 3)
- pon1 (paraoxonase 1)
- ptena (phosphatase and tensin homolog A)
- ptenb (phosphatase and tensin homolog B)
- ptgis (prostaglandin I2 (prostacyclin) synthase)
- rasa1a (RAS p21 protein activator (GTPase activating protein) 1a)
- rasa1b (RAS p21 protein activator (GTPase activating protein) 1b)
- rbp4 (retinol binding protein 4, plasma)
- rnf213a (ring finger protein 213a)
- sars1 (seryl-tRNA synthetase 1)
- smad9 (SMAD family member 9)
- stk24a (serine/threonine kinase 24a (STE20 homolog, yeast))
- stk25a (serine/threonine kinase 25a)
- stk25b (serine/threonine kinase 25b)
- stk26 (serine/threonine protein kinase 26)
- tek (TEK tyrosine kinase, endothelial)
- timp4.2 (TIMP metallopeptidase inhibitor 4, tandem duplicate 2)
- timp4.3 (TIMP metallopeptidase inhibitor 4, tandem duplicate 3)
- vegfaa (vascular endothelial growth factor Aa)
- vegfab (vascular endothelial growth factor Ab)
- vhl (von Hippel-Lindau tumor suppressor)
- vhll (von Hippel-Lindau tumor suppressor like)
